Organism: Homo sapiens
Source: singleCellBase
Tissue: Lung

Markers, PMID 29988129 (2):
- CXCL14 (C-X-C motif chemokine ligand 14)
- MMP7 (matrix metallopeptidase 7)

Cell type: Copd-injured alveolar cells, Lung
Subtypes: ALVEOLAR 4
Papers: Phenotype molding of stromal cells in the lung tumor microenvironment
